Regulator: Taf10 (TATA-box binding protein associated factor 10)
Species: Mus musculus
Database: RegNetwork

Targets (2):
Esrrb, Tfcp2l1
